Organism: Mus musculus
Source: Alliance of Genome Resources disease annotations
Evidence codes: IEA electronic annotation

Associated genes (1):
- Gnb5 (guanine nucleotide binding protein (G protein), beta 5): implicated via orthology, IEA based on GNB5 (Hsa)

Disease: Lodder-Merla syndrome type 1 with impaired intellectual development and cardiac arrhythmia
A syndrome that is characterized by delayed psychomotor development, severe intellectual disability with poor or absent speech, and bradycardia and/or cardiac sinus arrhythmias and that has material basis in homozygous or compound heterozygous mutation in the GNB5 gene on chromosome 15q21.
Identifier: DOID:0081008
Synonyms: GNB5-related intellectual disability-cardiac arrhythmia syndrome; IDDCA; intellectual developmental disorder with cardiac arrhythmia
Parent terms: is a autosomal recessive disease; is a intellectual disability; is a syndrome; is a Cardiac Arrhythmias; is a Psychomotor Disorders
